GO term: (Z)-3-hexen-1-ol acetyltransferase activity
Species: Arabidopsis thaliana
Database: Gene Ontology annotations
Description: Catalysis of the reaction: acetyl-CoA + (Z)-hex-3-en-1-ol = (3Z)-hex-3-en-1-yl acetate + coenzyme A.
Identifier: GO:0102165
Parent terms: is a alcohol O-acetyltransferase activity
Aspect: molecular function
Evidence codes: IEA electronic annotation

Genes annotated directly (1):
- CHAT (acetyl CoA:(Z)-3-hexen-1-ol acetyltransferase): enables, IEA
